GO term: mannokinase activity
Species: Aspergillus nidulans FGSC A4
Database: Gene Ontology annotations
Description: Catalysis of the reaction: ATP + D-mannose = ADP + D-mannose 6-phosphate.
Identifier: GO:0019158
Parent terms: is a hexokinase activity
Aspect: molecular function
Evidence codes: IBA biological aspect of ancestor

Genes annotated directly: enables, IBA (4):
- hxkA
- ANIA_04255 (hexokinase hxkC)
- ANIA_02180 (protein xprF)
- ANIA_02638 (hexokinase hxkB)
